# GTPase binding (GO:0051020)

Organism: Homo sapiens
Source: miEAA, GO Annotations indirect mature

microRNAs (523):
hsa-let-7a-5p, hsa-let-7b-5p, hsa-let-7c-3p, hsa-let-7c-5p, hsa-let-7d-5p, hsa-let-7e-5p, hsa-let-7f-5p, hsa-let-7g-5p, hsa-let-7i-5p, hsa-miR-1-3p, hsa-miR-100-5p, hsa-miR-101-3p, hsa-miR-101-5p, hsa-miR-103a-3p, hsa-miR-106a-5p, hsa-miR-106b-5p, hsa-miR-107, hsa-miR-10a-5p, hsa-miR-1183, hsa-miR-1207-5p, hsa-miR-1208, hsa-miR-1226-3p, hsa-miR-1227-3p, hsa-miR-1229-3p, hsa-miR-1231,
hsa-miR-1237-5p, hsa-miR-124-3p, hsa-miR-124-5p, hsa-miR-1244, hsa-miR-1247-3p, hsa-miR-1250-3p, hsa-miR-1252-5p, hsa-miR-1253, hsa-miR-125a-5p, hsa-miR-1260b, hsa-miR-1262, hsa-miR-1277-5p, hsa-miR-1278, hsa-miR-1283, hsa-miR-1287-5p, hsa-miR-129-5p, hsa-miR-1290, hsa-miR-1292-5p, hsa-miR-1293, hsa-miR-1296-3p, hsa-miR-1296-5p, hsa-miR-1299, hsa-miR-1301-3p, hsa-miR-1304-3p, hsa-miR-1305,
hsa-miR-1307-3p, hsa-miR-130a-3p, hsa-miR-130b-3p, hsa-miR-132-3p, hsa-miR-1323, hsa-miR-134-3p, hsa-miR-1343-3p, hsa-miR-137-3p, hsa-miR-139-5p, hsa-miR-140-3p, hsa-miR-141-5p, hsa-miR-142-3p, hsa-miR-142-5p, hsa-miR-145-5p, hsa-miR-1468-3p, hsa-miR-148a-3p, hsa-miR-148b-3p, hsa-miR-149-5p, hsa-miR-152-3p, hsa-miR-1537-3p, hsa-miR-155-5p, hsa-miR-15a-5p, hsa-miR-15b-5p, hsa-miR-16-5p, hsa-miR-17-5p,
hsa-miR-181a-2-3p, hsa-miR-181a-5p, hsa-miR-181b-5p, hsa-miR-181c-5p, hsa-miR-181d-5p, hsa-miR-183-5p, hsa-miR-185-5p, hsa-miR-186-5p, hsa-miR-187-3p, hsa-miR-188-3p, hsa-miR-18a-3p, hsa-miR-190a-3p, hsa-miR-192-3p, hsa-miR-192-5p, hsa-miR-193a-5p, hsa-miR-193b-3p, hsa-miR-195-5p, hsa-miR-196a-5p, hsa-miR-196b-5p, hsa-miR-199a-5p, hsa-miR-19a-3p, hsa-miR-19b-3p, hsa-miR-200c-3p, hsa-miR-200c-5p, hsa-miR-202-3p,
hsa-miR-204-5p, hsa-miR-208a-3p, hsa-miR-208b-3p, hsa-miR-20a-5p, hsa-miR-20b-5p, hsa-miR-21-5p, hsa-miR-210-3p, hsa-miR-211-5p, hsa-miR-2115-3p, hsa-miR-212-3p, hsa-miR-214-3p, hsa-miR-215-5p, hsa-miR-216a-5p, hsa-miR-216b-5p, hsa-miR-217-5p, hsa-miR-218-5p, hsa-miR-219a-2-3p, hsa-miR-221-3p, hsa-miR-221-5p, hsa-miR-222-3p, hsa-miR-223-5p, hsa-miR-224-5p, hsa-miR-2278, hsa-miR-2355-5p, hsa-miR-2392,
hsa-miR-23a-3p, hsa-miR-23a-5p, hsa-miR-23b-3p, hsa-miR-23b-5p, hsa-miR-24-3p, hsa-miR-25-3p, hsa-miR-2681-5p, hsa-miR-26a-5p, hsa-miR-26b-5p, hsa-miR-27a-3p, hsa-miR-27b-3p, hsa-miR-296-5p, hsa-miR-297, hsa-miR-29a-3p, hsa-miR-301a-3p, hsa-miR-301b-3p, hsa-miR-302a-3p, hsa-miR-302a-5p, hsa-miR-302b-3p, hsa-miR-302c-3p, hsa-miR-302d-3p, hsa-miR-302e, hsa-miR-3064-3p, hsa-miR-30a-3p, hsa-miR-30a-5p,
hsa-miR-30b-3p, hsa-miR-30b-5p, hsa-miR-30c-5p, hsa-miR-30d-5p, hsa-miR-30e-5p, hsa-miR-31-5p, hsa-miR-3120-3p, hsa-miR-3122, hsa-miR-3125, hsa-miR-3127-3p, hsa-miR-3133, hsa-miR-3135b, hsa-miR-3138, hsa-miR-3140-5p, hsa-miR-3163, hsa-miR-3177-3p, hsa-miR-32-5p, hsa-miR-3200-5p, hsa-miR-3202, hsa-miR-320a-3p, hsa-miR-320b, hsa-miR-320c, hsa-miR-320d, hsa-miR-320e, hsa-miR-324-3p,
hsa-miR-324-5p, hsa-miR-329-3p, hsa-miR-331-3p, hsa-miR-335-5p, hsa-miR-339-5p, hsa-miR-340-5p, hsa-miR-342-3p, hsa-miR-345-3p, hsa-miR-34a-5p, hsa-miR-34c-5p, hsa-miR-3529-5p, hsa-miR-3609, hsa-miR-361-5p, hsa-miR-3613-3p, hsa-miR-362-3p, hsa-miR-362-5p, hsa-miR-3622a-3p, hsa-miR-3622b-3p, hsa-miR-363-5p, hsa-miR-3666, hsa-miR-3674, hsa-miR-3689d, hsa-miR-371a-5p, hsa-miR-371b-5p, hsa-miR-372-3p,
hsa-miR-372-5p, hsa-miR-373-3p, hsa-miR-373-5p, hsa-miR-374a-3p, hsa-miR-375-3p, hsa-miR-376b-3p, hsa-miR-376c-3p, hsa-miR-377-5p, hsa-miR-378a-3p, hsa-miR-379-5p, hsa-miR-382-5p, hsa-miR-383-5p, hsa-miR-3907, hsa-miR-3913-5p, hsa-miR-3914, hsa-miR-3916, hsa-miR-3924, hsa-miR-3925-3p, hsa-miR-3928-3p, hsa-miR-3928-5p, hsa-miR-3929, hsa-miR-3938, hsa-miR-3941, hsa-miR-3943, hsa-miR-412-3p,
hsa-miR-421, hsa-miR-423-3p, hsa-miR-423-5p, hsa-miR-424-5p, hsa-miR-425-5p, hsa-miR-4251, hsa-miR-4257, hsa-miR-4272, hsa-miR-4277, hsa-miR-4295, hsa-miR-4303, hsa-miR-4311, hsa-miR-4325, hsa-miR-4329, hsa-miR-4423-3p, hsa-miR-4423-5p, hsa-miR-4429, hsa-miR-4433a-3p, hsa-miR-4447, hsa-miR-4451, hsa-miR-4458, hsa-miR-4468, hsa-miR-4472, hsa-miR-4478, hsa-miR-448,
hsa-miR-4483, hsa-miR-4488, hsa-miR-4495, hsa-miR-4496, hsa-miR-449a, hsa-miR-449b-5p, hsa-miR-4500, hsa-miR-450a-1-3p, hsa-miR-450b-3p, hsa-miR-4520-3p, hsa-miR-4524a-3p, hsa-miR-4524b-3p, hsa-miR-4533, hsa-miR-454-3p, hsa-miR-4632-3p, hsa-miR-4633-5p, hsa-miR-4638-5p, hsa-miR-4650-3p, hsa-miR-4659a-3p, hsa-miR-4659a-5p, hsa-miR-4659b-3p, hsa-miR-4659b-5p, hsa-miR-4666a-5p, hsa-miR-4677-3p, hsa-miR-4679,
hsa-miR-4680-3p, hsa-miR-4682, hsa-miR-4697-5p, hsa-miR-4701-3p, hsa-miR-4703-3p, hsa-miR-4719, hsa-miR-4724-5p, hsa-miR-4732-5p, hsa-miR-4755-5p, hsa-miR-4762-3p, hsa-miR-4768-3p, hsa-miR-4768-5p, hsa-miR-4769-3p, hsa-miR-4772-3p, hsa-miR-4776-3p, hsa-miR-4783-3p, hsa-miR-4795-5p, hsa-miR-4796-3p, hsa-miR-484, hsa-miR-485-5p, hsa-miR-490-3p, hsa-miR-493-3p, hsa-miR-494-3p, hsa-miR-495-3p, hsa-miR-497-3p,
hsa-miR-497-5p, hsa-miR-498-5p, hsa-miR-499b-5p, hsa-miR-5001-3p, hsa-miR-5006-3p, hsa-miR-500b-5p, hsa-miR-501-5p, hsa-miR-5011-5p, hsa-miR-505-3p, hsa-miR-507, hsa-miR-5089-5p, hsa-miR-5092, hsa-miR-511-3p, hsa-miR-5195-3p, hsa-miR-519a-3p, hsa-miR-519b-3p, hsa-miR-519c-3p, hsa-miR-519d-3p, hsa-miR-520a-3p, hsa-miR-520b-3p, hsa-miR-520c-3p, hsa-miR-520d-3p, hsa-miR-520d-5p, hsa-miR-520e-3p, hsa-miR-520f-3p,
hsa-miR-520g-3p, hsa-miR-520h, hsa-miR-524-5p, hsa-miR-526b-3p, hsa-miR-539-5p, hsa-miR-545-3p, hsa-miR-548a-5p, hsa-miR-548ab, hsa-miR-548ac, hsa-miR-548ad-5p, hsa-miR-548ae-3p, hsa-miR-548ae-5p, hsa-miR-548ah-3p, hsa-miR-548ah-5p, hsa-miR-548aj-3p, hsa-miR-548aj-5p, hsa-miR-548ak, hsa-miR-548am-3p, hsa-miR-548am-5p, hsa-miR-548ap-5p, hsa-miR-548aq-3p, hsa-miR-548aq-5p, hsa-miR-548ar-5p, hsa-miR-548as-5p, hsa-miR-548au-3p,
hsa-miR-548au-5p, hsa-miR-548av-5p, hsa-miR-548aw, hsa-miR-548ay-5p, hsa-miR-548az-5p, hsa-miR-548b-5p, hsa-miR-548bb-3p, hsa-miR-548bb-5p, hsa-miR-548c-5p, hsa-miR-548d-3p, hsa-miR-548d-5p, hsa-miR-548e-5p, hsa-miR-548f-5p, hsa-miR-548g-5p, hsa-miR-548h-3p, hsa-miR-548h-5p, hsa-miR-548i, hsa-miR-548j-3p, hsa-miR-548j-5p, hsa-miR-548k, hsa-miR-548l, hsa-miR-548n, hsa-miR-548o-5p, hsa-miR-548p, hsa-miR-548t-5p,
hsa-miR-548w, hsa-miR-548x-3p, hsa-miR-548x-5p, hsa-miR-548y, hsa-miR-548z, hsa-miR-550a-3p, hsa-miR-555, hsa-miR-557, hsa-miR-5587-3p, hsa-miR-5589-3p, hsa-miR-5589-5p, hsa-miR-559, hsa-miR-5590-3p, hsa-miR-5590-5p, hsa-miR-561-3p, hsa-miR-567, hsa-miR-568, hsa-miR-5688, hsa-miR-5692a, hsa-miR-5693, hsa-miR-5694, hsa-miR-571, hsa-miR-582-5p, hsa-miR-586, hsa-miR-589-3p,
hsa-miR-590-3p, hsa-miR-593-3p, hsa-miR-595, hsa-miR-600, hsa-miR-603, hsa-miR-605-5p, hsa-miR-607, hsa-miR-6076, hsa-miR-6082, hsa-miR-6125, hsa-miR-6128, hsa-miR-6134, hsa-miR-615-3p, hsa-miR-616-5p, hsa-miR-623, hsa-miR-627-3p, hsa-miR-636, hsa-miR-646, hsa-miR-6501-3p, hsa-miR-6501-5p, hsa-miR-6509-3p, hsa-miR-651-5p, hsa-miR-6512-3p, hsa-miR-6513-5p, hsa-miR-6515-5p,
hsa-miR-652-3p, hsa-miR-656-3p, hsa-miR-671-3p, hsa-miR-6720-5p, hsa-miR-6728-5p, hsa-miR-6736-5p, hsa-miR-6740-5p, hsa-miR-6741-3p, hsa-miR-6741-5p, hsa-miR-6744-5p, hsa-miR-6745, hsa-miR-6746-3p, hsa-miR-6755-3p, hsa-miR-6756-3p, hsa-miR-6756-5p, hsa-miR-6758-3p, hsa-miR-6758-5p, hsa-miR-676-5p, hsa-miR-6761-5p, hsa-miR-6766-5p, hsa-miR-6769a-5p, hsa-miR-6769b-5p, hsa-miR-6776-5p, hsa-miR-6778-3p, hsa-miR-6783-3p,
hsa-miR-6789-3p, hsa-miR-6791-3p, hsa-miR-6792-5p, hsa-miR-6793-3p, hsa-miR-6796-3p, hsa-miR-6797-3p, hsa-miR-6798-3p, hsa-miR-6800-3p, hsa-miR-6806-3p, hsa-miR-6806-5p, hsa-miR-6807-3p, hsa-miR-6809-3p, hsa-miR-6817-5p, hsa-miR-6818-3p, hsa-miR-6826-3p, hsa-miR-6829-3p, hsa-miR-6831-3p, hsa-miR-6832-5p, hsa-miR-6833-3p, hsa-miR-6836-3p, hsa-miR-6838-5p, hsa-miR-6843-3p, hsa-miR-6846-5p, hsa-miR-6847-5p, hsa-miR-6848-3p,
hsa-miR-6848-5p, hsa-miR-6849-3p, hsa-miR-6851-5p, hsa-miR-6856-5p, hsa-miR-6859-5p, hsa-miR-6861-5p, hsa-miR-6867-5p, hsa-miR-6868-5p, hsa-miR-6873-3p, hsa-miR-6875-3p, hsa-miR-6881-5p, hsa-miR-6882-5p, hsa-miR-6884-5p, hsa-miR-6890-3p, hsa-miR-6895-3p, hsa-miR-7-1-3p, hsa-miR-7-2-3p, hsa-miR-7-5p, hsa-miR-7106-5p, hsa-miR-7114-5p, hsa-miR-744-3p, hsa-miR-744-5p, hsa-miR-759, hsa-miR-760, hsa-miR-766-3p,
hsa-miR-766-5p, hsa-miR-769-3p, hsa-miR-7703, hsa-miR-7849-3p, hsa-miR-8054, hsa-miR-8062, hsa-miR-8066, hsa-miR-8069, hsa-miR-8073, hsa-miR-8485, hsa-miR-874-5p, hsa-miR-875-3p, hsa-miR-887-5p, hsa-miR-889-3p, hsa-miR-891a-5p, hsa-miR-892c-5p, hsa-miR-9-5p, hsa-miR-92a-3p, hsa-miR-92b-3p, hsa-miR-93-5p, hsa-miR-935, hsa-miR-96-5p, hsa-miR-98-5p
